GO term: CCR4-NOT complex
Species: Macaca mulatta
Database: Gene Ontology annotations
Description: The Ccr4-Not complex is an eukaryotically conserved deadenylase that can initiate cytoplasmic mRNA decay, and reduce translation by releasing poly(A)-binding protein (Pab1/PABPC1). Ccr4-Not contains seven core subunits, including two poly(A)-specific exonucleases, Ccr4/CNOT6/CNOT6L and Caf1/Pop2/CNOT7/CNOT8.
Identifier: GO:0030014
Parent terms: is a intracellular protein-containing complex
Child terms with annotated genes: CCR4-NOT core complex (5)
Aspect: cellular component
Evidence codes: IBA biological aspect of ancestor; IEA electronic annotation

Genes annotated directly (6):
- CNOT11 (CCR4-NOT transcription complex subunit 11): part of, IBA; IEA
- CNOT12 (CCR4-NOT transcription complex subunit 12): part of, IBA; IEA
- CNOT4 (CCR4-NOT transcription complex subunit 4): part of, IEA; IBA | colocalizes with, IEA
- CNOT6 (CCR4-NOT transcription complex subunit 6): part of, IBA; IEA
- PATL1 (PAT1 homolog 1, processing body mRNA decay factor): colocalizes with, IEA
- ZFP36 (ZFP36 ring finger protein): colocalizes with, IEA

Genes annotated directly: part of, IEA (11):
CNOT3, CNOT2, CNOT7, CNOT1, CNOT10, TOB1, PLCD4, CNOT6L, CNOT9, CNOT8, CPEB3
